Organism: Homo sapiens
Source: Gene Ontology annotations
Aspect: biological process
Evidence codes: NAS non-traceable author statement

Genes annotated directly (4):
- SHLD1 (shieldin complex subunit 1): involved in, NAS PMID:29656893
- MAD2L2 (mitotic arrest deficient 2 like 2): involved in, NAS PMID:29656893
- SHLD3 (shieldin complex subunit 3): involved in, NAS PMID:29656893
- SHLD2 (shieldin complex subunit 2): involved in, NAS PMID:29656893

Complexes and other annotated entities (1):
- Shieldin complex: involved in, NAS PMID:29656893

Further genes annotated to more specific terms (15):
BATF, CCR6, CD40LG, EXOSC3, EXOSC6, HSPD1, LIG4, MSH2, MSH6, NBN, NFKBIZ, PCYT1A, RNF168, RNF8, SANBR

GO term: somatic diversification of immunoglobulins involved in immune response
The somatic process that results in the generation of sequence diversity of immunoglobulins after induction, and contributes to an immune response.
Identifier: GO:0002208
Parent terms: is a somatic diversification of immunoglobulins; part of immunoglobulin production involved in immunoglobulin-mediated immune response
Child terms with annotated genes: somatic recombination of immunoglobulin genes involved in immune response (15)
